# ferrous iron transmembrane transporter activity

Organism: Mus musculus
Source: Gene Ontology annotations
Aspect: molecular function
Evidence codes: EXP inferred from experiment; IBA biological aspect of ancestor; IDA direct assay; IEA electronic annotation; ISO sequence orthology; ISS sequence or structural similarity

Enables the transfer of ferrous iron (Fe(II) or Fe2+) ions from one side of a membrane to the other.

Genes annotated directly (6):
- Slc39a14 (solute carrier family 39 (zinc transporter), member 14): enables, IDA PMID:16950869
- Slc40a1 (solute carrier family 40 (iron-regulated transporter), member 1): enables, IDA PMID:15514116; IEA; ISO
- Mmgt1 (membrane magnesium transporter 1): enables, IDA PMID:18057121
- Slc11a2 (solute carrier family 11 (proton-coupled divalent metal ion transporters), member 2): enables, IDA PMID:15024413; IDA PMID:10942769; IDA PMID:12522007; ISS; 3 more
- Slc25a28 (solute carrier family 25, member 28): enables, EXP PMID:16511496; EXP PMID:19075006; EXP PMID:19805291; IBA; 1 more
- Slc25a37 (solute carrier family 25, member 37): enables, EXP PMID:16511496; EXP PMID:19075006; EXP PMID:19805291; IBA; 1 more

Identifier: GO:0015093
Parent terms: is a iron ion transmembrane transporter activity
